proton channel activity (GO:0015252)
Homo sapiens, miEAA, GO Annotations indirect mature

microRNAs (35):
hsa-miR-1236-3p, hsa-miR-1268a, hsa-miR-1268b, hsa-miR-181a-2-3p, hsa-miR-181c-3p, hsa-miR-204-5p, hsa-miR-205-5p, hsa-miR-211-5p, hsa-miR-2355-3p, hsa-miR-3616-3p, hsa-miR-3713, hsa-miR-3912-5p, hsa-miR-4289, hsa-miR-4446-5p, hsa-miR-4464, hsa-miR-4646-3p, hsa-miR-4668-3p, hsa-miR-4711-3p, hsa-miR-4748, hsa-miR-4755-5p, hsa-miR-5006-3p, hsa-miR-500a-5p, hsa-miR-501-5p, hsa-miR-5087, hsa-miR-585-3p,
hsa-miR-623, hsa-miR-6509-3p, hsa-miR-6515-3p, hsa-miR-6740-3p, hsa-miR-6769a-3p, hsa-miR-6832-3p, hsa-miR-744-5p, hsa-miR-7977, hsa-miR-8063, hsa-miR-892a
